Organism: Homo sapiens
Source: Enrichr library Rummagene signatures
Set type: gene sets mined from supplementary tables of open-access papers
Resource: https://rummagene.com/

Labelled up (10):
FLNA, MIA3, CCN1, ABHD2, PPARGC1A, SRF, CDH13, MDK, FLCN, CD44

Gene list: PMC9538974-JCB 202111137 TableS3.xlsx-AD16 EX527 Up Genes GO BP-Unnamed 18
Study: PMC9538974
